Organism: Homo sapiens
Source: miEAA, GO Annotations indirect mature

microRNAs (57):
- hsa-miR-3912-5p
- hsa-miR-4703-5p
- hsa-miR-8485
- hsa-miR-6882-3p
- hsa-miR-497-5p
- hsa-miR-589-3p
- hsa-miR-3942-5p
- hsa-miR-26b-5p
- hsa-miR-7157-3p
- hsa-miR-4643
- hsa-miR-18a-3p
- hsa-miR-335-5p
- hsa-miR-562
- hsa-miR-4666b
- hsa-miR-6889-3p
- hsa-miR-1292-5p
- hsa-miR-2682-5p
- hsa-miR-6894-3p
- hsa-miR-8059
- hsa-let-7a-5p
- hsa-miR-218-5p
- hsa-miR-6856-5p
- hsa-miR-6826-5p
- hsa-miR-4471
- hsa-miR-15b-5p
- hsa-miR-5697
- hsa-miR-4524b-5p
- hsa-miR-15a-5p
- hsa-miR-16-5p
- hsa-miR-5008-3p
- hsa-miR-646
- hsa-miR-449c-5p
- hsa-miR-3977
- hsa-miR-4524a-5p
- hsa-miR-5681a
- hsa-miR-4311
- hsa-miR-132-3p
- hsa-miR-607
- hsa-miR-3671
- hsa-miR-654-3p
- hsa-miR-1178-5p
- hsa-miR-6838-5p
- hsa-miR-6758-5p
- hsa-miR-636
- hsa-miR-4290
- hsa-miR-215-5p
- hsa-miR-195-5p
- hsa-miR-548au-3p
- hsa-miR-34b-5p
- hsa-miR-125b-5p
- hsa-miR-31-5p
- hsa-miR-503-5p
- hsa-miR-1827
- hsa-miR-424-5p
- hsa-miR-6737-3p
- hsa-miR-192-5p
- hsa-miR-103a-3p

microRNA set: vitamin metabolic process (GO:0006766)
